ITPKB
Homo sapiens, Harmonizome dataset NURSA Protein-Protein Interactions

inositol-trisphosphate 3-kinase B. The protein encoded by this protein regulates inositol phosphate metabolism by phosphorylation of second messenger inositol 1,4,5-trisphosphate to Ins(1,3,4,5)P4. The activity of this encoded protein is responsible for regulating the levels of a large number of inositol polyphosphates that are important in cellular signaling. Both calcium/calmodulin and protein phosphorylation mechanisms control its activity. [provided by RefSeq, Jul 2008] (NCBI Entrez Gene Database, 3707)

Link: http://www.ncbi.nlm.nih.gov/gene/3707
Set type: interacting protein
Association: protein-protein associations by co-occurrence of proteins in complexes recovered using IP-MS
Measurement: protein complex by immuno-precipitation followed by mass spectrometry

Genes (4):
- ISX (intestine specific homeobox)
- NCBP1 (nuclear cap binding protein subunit 1)
- NCBP2 (nuclear cap binding protein subunit 2)
- FIZ1 (FLT3 interacting zinc finger 1)
